Gene list: organism oxidative stress response variant WBPhenotype:0001620
Species: Caenorhabditis elegans
Database: WormEnrichr library Phenotypes WormBase 2018
Set type: genes associated with a phenotype

Genes (10):
acy-3, daf-16, daf-2, dagl-2, dcr-1, hsf-1, R13H8.3, R13H8.4, R13H8.5, sir-2.1
